# mannose

Organism: Homo sapiens
Source: Harmonizome dataset GeneRIF Biological Term Annotations
Set type: biological term
Association: gene-biological term associations from literature-supported statements describing functions of genes
Measurement: association by literature curation

An aldohexose that is the C-2 epimer of glucose. (Chemical Entities of Biological Interest Ontology, CHEBI_37684)

Genes (60):
ALPL ARSA ATP5F1B CD207 CD209 CD44 CDC42EP1 CGA CST7 DAG1 DMBT1 EDEM1 EDEM2 ERLEC1 FCGR2A GGA1 GGA3 GOLPH3 GUSB HFE IGF2 IGF2R IL1RN IL6 KCNH2
LGALS1 LIF M6PR MAN1A1 MAN1B1 MAN1C1 MAN2A1 MBL2 MBL3P MIR511 MMP2 MRC1 MRC2 NAGLU NAGPA NFKB1 NPC1 OCRL OS9 PIGV POMGNT1 PPARG PTPN22 RAB31 RAB9A
RHOB SERPINA1 SFTPA1 SLC5A10 SNX2 TGFB1 TLR2 TLR4 TNF ZG16
